Organism: Danio rerio
Source: FishEnrichr library GO Biological Process 2018
Set type: genes annotated to a Gene Ontology biological process

Genes (26):
fignl1, si:ch1073-266p11, camsap2b, camsap2a, katnal2, camsap1b, tubgcp2, tubgcp3, birc5b, katnal1, katna1, ccdc88b, camsap3, fign, ccdc88c, si:ch1073-365p7, si:dkey-157g16, vps4a, hook1, tubgcp4, tubgcp5, spast, ccdc88aa, hook2, vps4b,
camsap1a

Set: cytoplasmic microtubule organization (GO:0031122)
